otolith formation
Macaca mulatta, Gene Ontology annotations

The process that gives rise to an otolith. This process pertains to the initial formation of a structure from unspecified parts.

Identifier: GO:0032475
Parent terms: is a anatomical structure formation involved in morphogenesis; part of otolith morphogenesis
Aspect: biological process
Evidence codes: IBA biological aspect of ancestor

Genes annotated directly (1):
- OTOP1 (otopetrin 1): involved in, IBA
